Organism: Homo sapiens
Source: Probes & Drugs

Targets (7):
- MAPK11 (mitogen-activated protein kinase 11): inhibitor; biochemical pActivity 6.09
- MAPK14 (mitogen-activated protein kinase 14): inhibitor; biochemical pActivity 8.25
- MAPK8 (mitogen-activated protein kinase 8): inhibitor; biochemical pActivity 7.12
- MAPK9 (mitogen-activated protein kinase 9): inhibitor; biochemical pActivity 7.58
- MAPKAPK2 (MAPK activated protein kinase 2): inhibitor; biochemical pActivity 8.33
- NLK (nemo like kinase): inhibitor; biochemical pActivity 6.7
- PIP4K2C (phosphatidylinositol-5-phosphate 4-kinase type 2 gamma): inhibitor; biochemical pActivity 6.1

Compound: RO3305413-001
